truncated notochord
Mus musculus, Mouse Genome Informatics, Mammalian Phenotype annotations of single-gene genotypes

notochord morphology that terminates abruptly as if having an end or point cut off

Identifier: MP:0004714
Parent terms: is a abnormal notochord morphology

Genes whose perturbation gives this phenotype (5):
- Noto (notochord homeobox): Noto<tc>/Noto<tc> PMID:13837681; Noto<tc>/Noto<tc> PMID:15231714; Noto<tc>/Noto<tm1Gos> PMID:15231714; 1 more
- Gt(ROSA)26Sor (gene trap ROSA 26, Philippe Soriano): Gt(ROSA)26Sor<tm3(tetO-EGFP,-RNAi:T)Bgh>/Gt(ROSA)26Sor<+> PMID:20350929; Gt(ROSA)26Sor<tm5(tetO-RNAi:T)Bgh>/Gt(ROSA)26Sor<+> PMID:20350929; Gt(ROSA)26Sor<tm3(tetO-EGFP,-RNAi:T)Bgh>/Gt(ROSA)26Sor PMID:22995555
- Wnt3a (WNT family member 3A): Wnt3a<tm1Amc>/Wnt3a<tm1Amc> PMID:8299937
- Dact1 (dishevelled-binding antagonist of beta-catenin 1): Dact1<tm1Yegc>/Dact1<tm1Yegc> PMID:20145239
- Nodal (nodal growth differentiation factor): Nodal<tm1Mku>/Nodal<tm1.1Mku> PMID:11311163
